Organism: Homo sapiens
Source: Enrichr library Rummagene transcription factors
Set type: gene sets mined from supplementary tables of open-access papers
Resource: https://rummagene.com/

Genes (36):
ANKRD13B, EML1, MAP4K3, LRRC17, CNN3, CTDSP2, POLR3H, HOMER1, CFL1, EIF3H, RELB, ZNF880, CCL2, TRAPPC6A, OR1D5, TOR3A, DCTPP1, SLC25A5, TARS3, CCND1, ANK2, FAIM, DICER1, ARHGEF16, ESR1,
LRRC75A, RUNX3, OR1D4, PORCN, DNMBP, DCTN5, HSPG2, ADGRD1, DPAGT1, TFDP2, OR1D2

Gene set: PMC3470785-NIHMS377161-supplement-3.pdf-66-GTF2B GTF2B
Study: PMC3470785
